acinar cell
Danio rerio, FishEnrichr library Phenotype GeneRIF Predicted zscore

Set type: genes predicted for the term from their co-expression with genes already linked to it

Genes (72):
abcc6a, agr2, ajuba, alcama, ascl1a, ascl1b, bmp2a, cav1, cavin1b, ccn2a, cd2ap, cd36, cdh2, cdo1, cdon, cemip2, col18a1a, col9a1b, creb3l2, cyp3a65, dla, dlx3b, egf, enc3, entpd5a,
erbb3a, erbb3b, fabp1b.1, fabp2, fgfr2, foxa2, gamt, gli2a, hoxd4a, ihhb, jupa, mespbb, met, mgp, mmp14b, mnx1, myo1b, myo5b, naca, net1, neurog1, nkx6-2, notch3, nr2e1, pdx1,
pitx3, plod1a, rpl22, rpl22l1, rpl5a, rps19, sdc2, sec31a, sema3d, serpinh1b, shhb, slc26a2, slc2a2, smad1, sox9a, sparc, st3gal7, tm4sf4, tm4sf5, tp63, yap1, zbtb16a
